Organism: Mus musculus
Source: MSigDB 2026.2.Mm, Mammalian Phenotype Ontology

Members (6):
Ccr2 Il36g Lgr5 Stard7 Tmprss6 Trappc9

Gene set: MP_INCREASED_CD11B_HIGH_DENDRITIC_CELL_NUMBER
increase in the number of dendritic cells expressing high levels of CD11b which usually depend on Irf4 for their development
Exact source: MP:0013648
